Organism: Mus musculus
Source: Gene Ontology annotations
Aspect: molecular function
Evidence codes: EXP inferred from experiment; IEA electronic annotation; ISO sequence orthology; ISS sequence or structural similarity

Genes annotated directly (3):
- Akr1a1 (aldo-keto reductase family 1, member A1): enables, EXP PMID:31649033; IEA; ISO
- Cbr1 (carbonyl reductase 1): enables, ISS; IEA; ISO
- Cbr1b (carbonyl reductase 1B): enables, ISO

GO term: S-nitrosoglutathione reductase (NADPH) activity
Catalysis of the reaction: H+ + NADPH + S-nitrosoglutathione = NADP+ + S-(hydroxysulfenamide)glutathione.
Identifier: GO:0160163
Parent terms: is a oxidoreductase activity, acting on the CH-OH group of donors, NAD or NADP as acceptor
